# enlarged vestibular aqueduct

Organism: Caenorhabditis elegans
Source: Alliance of Genome Resources disease annotations
Evidence codes: IEA electronic annotation

A vestibular disease that is characterized by progressive hearing loss resulting from congenital enlargement of the vestibular aqueducts.

Associated genes (2):
- spe-5 (V-type proton ATPase subunit B 2): implicated via orthology, IEA based on Atp6v1b1 (Mmu)
- vha-12 (V-type proton ATPase subunit B 1): implicated via orthology, IEA based on Atp6v1b1 (Mmu)

Further genes annotated to more specific terms (3):
irk-3 sulp-8 sulp-7

Identifier: DOID:0050332
Synonyms: EVA; large vestibular aqueduct
Parent terms: is a vestibular disease
Child terms with annotated genes: autosomal recessive nonsyndromic deafness 4 (3)
